larval antennal lobe glomerulus 22c
Drosophila melanogaster, Alliance of Genome Resources curated wild-type expression

Glomerulus 22c is located at the ventrolateral edge of the larval antennal lobe (LAL). It lies ventrolateral to glomerulus 24a, and lateral to glomerulus 42b. It is innervated by an axon from the larval olfactory receptor neuron Or22c (Masuda-Nakagawa et al., 2009).

Identifier: FBbt:00100398
Parent terms: is a embryonic/larval antennal lobe glomerulus

Genes expressed here (1):
- Or22c (Odorant receptor 22c): (larval stage, in situ reporter) PMID:19502424
